Transcription factor: ZFP37 (ZFP37 zinc finger protein)
Species: Homo sapiens
Database: ChEA3 tissue library, lung
Content: genes co-expressed with the factor in samples of this tissue

Co-expressed genes (300):
PCDHB13, QTRT2, FAM227B, PCDHB9, FIRRM, AGBL4, NME7, CCDC150, ANKRD20A19P, ZRANB3, PAXIP1, CCDC38, TRUB2, ZNF355P, CEP76, DISP2, RP11-153I24.5, KLHL7, FERRY3, ZNF347, CALN1, KCNN1, SLC25A33, METTL8, EID2B,
BP-21201H5.1, FAM197Y3, ESCO2, ZFP82, CMSS1, GRM1, ASB18, SALL4P7, UQCC1, CNDP1, ZNF221, CTNNA3, RP11-74M13.4, CYP2E1, MPLKIP, RAB6C, FAM135A, GMEB1, PAICSP1, KIF18A, LCLAT1, ZNF177, RP11-496H15.2, DNTTIP2, PACRGL,
XRCC2, CEP295, ACTA1, ASAH2, RPS4XP23, GTPBP10, PARPBP, HMGN2P32, UNC13C, ATP8B3, ZNF667, CCDC148, MAPDA, MAD2L1, OR11A1, ZNF695, RP11-51L5.2, UBE2V2, GATD1, RPL35AP26, RPL36AP43, THG1L, UGT8, NOL9, FAM151B,
WDR12, XKR9, SCN10A, TEX10, VPS26AP1, ZNF788P, RP11-402K9.1, PAAF1, SKA2, OR4A14P, STRC, WNK3, FOXD4L5, AFG1L, TBC1D32, MED9, CHMP1B2P, RP11-330C7.3, COA7, UGGT2, DDX18, ZNF584, HEMK2, ZNF418, LYRM4,
ZNF8, EXOSC2, CFAP20DC, RP11-241F15.3, TBC1D29P, RP11-456J20.1, KNSTRN, KIAA1958, ORC6, ZNF726, REDIC1, CSMD1, GRAMD4P7, TMEM168, KHDC1, CEP78, XKR5, HMGB1P39, PATE4, TUNAR, GLIPR1L2, FAM197Y7, KATNAL2, DYNAP, ZNF480,
METTL2B, MTBP, CDKL3, RP11-407P18.1, PCDHA10, ZNF527, SYNJ2BP, TCP10L3, GRAMD4P3, ZNF568, MIEF2, TSSC2, DNAJC28, ZNF850, FAM135B, RP11-308D16.2, ZNF962P, ZNF773, ANKRD20A3P, HERC2P4, CRYBB2P1, L2HGDH, ARL10, PNPT1, GYG2P1,
AC008072.1, CCNYL2, MTCO1P1, GID4, RP11-526A4.1, ZNF585A, GSTCD, ACSM2A, UTS2B, GSG1, ZNF557, ALG11, ANKRD20A8P, AC004813.1, RPL3L, CCDC169, ZNF519, ARHGAP11B, LCORL, SLITRK5, SPC25, ZNF169, ZC3H14, DUX4L26, POFUT3,
GTF3C4, PKD1L2, ORC4, SLC38A6, LRTM3, PNLIPP1, CCDC127, PANK1, CHP2, USH2A, ZGRF1, ZNF549, FBXO39, SPCS2P1, PCDHA4, GRM4, AP001258.5, HCAR1, SAR1B, RPL7P9, LINC00680, ZNF555, IGFL4, SULT1C5P, DPY19L2P2,
EMC4, ELOC, CEP97, MRPL3, CECR7, CT476828.21, CT476828.5, CCDC90B, RP5-1000K24.2, EPPIN, SLC22A2, CPT1C, ANKRD30BP2, CYP46A1, FAM201B, ZNF665, ARHGAP28, ZNF391, CHRNA7, ZAN, RPS6KL1, DCHS2, AC073333.1, RNFT2, FAM47E,
ABCC12, POTEC, ZNF749, ST20, AVL9, RP11-15J10.8, CHEK2, INIP, SRD5A1, TECRL, IGSF1, RPAP2, ZNF891, LDHAL6CP, C13orf42, RP1L1, RP11-203I2.2, ACBD7, ZNF229, NXNL2, OR2H1, RP5-1063M23.3, MAP4K5, TLR10, DNAH8,
CYB5R5, RP11-56P9.10, COG8, CDC27P3, FAM120C, CT476828.20, DDX52, ZKSCAN3, EYS, ZNF69, CPSF2, SCRN3, NUBPL, TMEM192, PDZD9, NAPG, DFFA, CDC27, CDC27P1, IAPP, GRIN2B, RP11-331G2.6, MCPH1, ACTR3C, FAM216A,
NPM1P19, LRP1B, HTN1, GADL1, FAM111B, GALR1, SKINT1L, ZNF785, RP11-381O7.3, AC008565.1, SLC18A1, PGBD2, RP1-76C18.1, BDNF, ZNF200, TMPRSS12, CEP43, SEPTIN14, RP11-307A17.2, GFOD2, STXBP4, FAM27E3, MTRFR, SLC22A25, EIF4E
